Compounds and their targets, Probes & Drugs
Organism: Homo sapiens
Each line gives the genes, then the name.

FBA (biochemical pActivity 4.7) -> PD163843
FBA (biochemical pActivity 4.7); CNR2 (biochemical pActivity 8.12); CNR1 (biochemical pActivity 6.05) -> GP 2a
FBA (biochemical pActivity 4.7); CYP2C9 (biochemical pActivity 5.16); AKR1B1 (biochemical pActivity 5.49) -> Tienilic Acid
FBA (biochemical pActivity 4.7); IAP (cellular pActivity 4.08) -> PD232906
FBA (biochemical pActivity 4.7); RECQL (biochemical pActivity 5.4) -> PD233622
FBA (biochemical pActivity 4.7); RORC (biochemical pActivity 4.65) -> COH34 analog 1
FBA (biochemical pActivity 4.7); RORC (biochemical pActivity 5.1) -> WAY-302016-A
FBA (biochemical pActivity 4.7); TGR (biochemical pActivity 5.85) -> WAY-297526
FBA (biochemical pActivity 4.75) -> CEFOPERAZONE
FBA (biochemical pActivity 4.75) -> ML084 Analog
FBA (biochemical pActivity 4.75); ABCC1 (cellular pActivity 4.42); ABCB1 (biochemical pActivity 7.7; cellular pActivity 6.65) -> HERNANDEZINE
FBA (biochemical pActivity 4.75); MAPT (biochemical pActivity 4.57); CYP3A4 (biochemical pActivity 4.5) -> ANTIAROL
FBA (biochemical pActivity 4.75); MAPT (biochemical pActivity 6.65) -> VULPINIC ACID
FBA (biochemical pActivity 4.75); P2RX3 (antagonist; biochemical pActivity 7.5; cellular pActivity 7.04); P2RX2 (cellular pActivity 8.05) -> A-317491
FBA (biochemical pActivity 4.75); RORC (biochemical pActivity 5.32; cellular pActivity 5.48) -> ML209 Analog
FBA (biochemical pActivity 4.8) -> PD001403
FBA (biochemical pActivity 4.8) -> CARBOFENOTION
FBA (biochemical pActivity 4.8) -> WAY-322697
FBA (biochemical pActivity 4.8) -> PTP1B-IN-22
FBA (biochemical pActivity 4.8); AMPC (biochemical pActivity 4.45) -> PD018234
FBA (biochemical pActivity 4.8); FASN (biochemical pActivity 4.86) -> C75
FBA (biochemical pActivity 4.8); IMPA1 (biochemical pActivity 5.9); POLB (biochemical pActivity 5.35) -> PD230314
FBA (biochemical pActivity 4.8); PPO2 (biochemical pActivity 4.85); FFP (biochemical pActivity 4.32) -> AMITHIOZONE
FBA (biochemical pActivity 4.8); PTGIR (agonist; biochemical pActivity 7.3) -> ONO-1301
FBA (biochemical pActivity 4.85); PARK7 (inhibitor; covalent) -> PD193258
FBA (biochemical pActivity 4.85); RORC (biochemical pActivity 4.7) -> PD227078
FBA (biochemical pActivity 4.9); GAA (biochemical pActivity 4.55); ALDH1A1 (biochemical pActivity 4.4) -> PD227159
FBA (biochemical pActivity 4.9); MAPT (biochemical pActivity 4.5); SLC22A8 (cellular pActivity 4.81) -> CITRININ
FBA (biochemical pActivity 4.95) -> WAY-296843
FBA (biochemical pActivity 5.15) -> WAY-332003
FBA (biochemical pActivity 5.25); FFP (biochemical pActivity 4.85) -> ROS 234 dioxalate
FBA (biochemical pActivity 5.35); AMPC (biochemical pActivity 4.55); FFP (biochemical pActivity 4.25) -> PD226169
FBA (biochemical pActivity 5.4) -> BAPTA
FBA (biochemical pActivity 5.45); REP (covalent) -> PD234881
FBA (biochemical pActivity 5.6) -> Bicinchoninic acid
FBA (biochemical pActivity 5.7); WRN (biochemical pActivity 8.49) -> PD226826
FBA (biochemical pActivity 5.78); AMPC (biochemical pActivity 6.25) -> PD231813
FBA (biochemical pActivity 6.05); ALDH1A1 (biochemical pActivity 4.85) -> PD233222
FBA (biochemical pActivity 6.05); GAA (biochemical pActivity 4.5); TSHR (biochemical pActivity 4.6) -> PD229331
FBA (biochemical pActivity 6.33) -> PD231340
